positive regulation of intracellular cholesterol transport
Sus scrofa, Gene Ontology annotations

Any process that activates or increases the frequency, rate or extent of the directed movement of cholesterol within cells.

Identifier: GO:0032385
Synonyms: up regulation of intracellular cholesterol transport; up-regulation of intracellular cholesterol transport; upregulation of intracellular cholesterol transport
Parent terms: is a positive regulation of cholesterol transport; is a positive regulation of intracellular sterol transport; is a regulation of intracellular cholesterol transport
Regulates: positively regulates intracellular cholesterol transport
Child terms with annotated genes: positive regulation of receptor-mediated endocytosis involved in cholesterol transport (1)
Aspect: biological process
Evidence codes: IMP mutant phenotype

Genes annotated directly (1):
- PPARG (peroxisome proliferator activated receptor gamma): involved in, IMP (occurs in endothelial blood brain barrier) PMID:16530456

Further genes annotated to more specific terms (1):
- LDLRAP1 (low density lipoprotein receptor adaptor protein 1)
